Organism: Homo sapiens
Source: DisGeNET, all sources
Class: Disease or Syndrome

Score 0.3 or more (3):
- PAFAH1B1 (platelet activating factor acetylhydrolase 1b regulatory subunit 1)
- DCX (doublecortin)
- MNT (MAX network transcriptional repressor)

Score below 0.1, mostly text-mined (22):
TUBA1A, PROM1, DISC1, ADCY3, CAV1, CDK5, CHRNB2, CLCN4, CLCN5, COMT, DDC, DYNC1I1, GRB2, KIF2A, KIF5A, NUMA1, VLDLR, MAPRE1, BICD2, NDE1, ARX, TUBB2B

Disease: Classical Lissencephaly
UMLS: C0431375
